TG(14:1(9Z)/20:4(8Z,11Z,14Z,17Z)/20:2n6)
Homo sapiens, Harmonizome dataset HMDB Metabolites of Enzymes

Link: http://www.hmdb.ca/metabolites/HMDB48309
Set type: metabolite
Association: protein-metabolite associations by manual literature curation
Measurement: association by literature curation

Genes (34):
- APOA1 (apolipoprotein A1)
- APOA4 (apolipoprotein A4)
- APOA5 (apolipoprotein A5)
- APOB (apolipoprotein B)
- APOC3 (apolipoprotein C3)
- APOE (apolipoprotein E)
- CD36 (CD36 molecule (CD36 blood group))
- CEL (carboxyl ester lipase)
- CES1 (carboxylesterase 1)
- CETP (cholesteryl ester transfer protein)
- CPT1A (carnitine palmitoyltransferase 1A)
- CPT1B (carnitine palmitoyltransferase 1B)
- CPT2 (carnitine palmitoyltransferase 2)
- DGAT1 (diacylglycerol O-acyltransferase 1)
- DGAT2 (diacylglycerol O-acyltransferase 2)
- LIPA (lipase A, lysosomal acid type)
- LIPC (lipase C, hepatic type)
- LIPE (lipase E, hormone sensitive type)
- LIPF (lipase F, gastric type)
- LIPG (lipase G, endothelial type)
- LPL (lipoprotein lipase)
- MGLL (monoglyceride lipase)
- MOGAT1 (monoacylglycerol O-acyltransferase 1)
- MOGAT2 (monoacylglycerol O-acyltransferase 2)
- MOGAT3 (monoacylglycerol O-acyltransferase 3)
- MTTP (microsomal triglyceride transfer protein)
- P4HB (prolyl 4-hydroxylase subunit beta)
- PLB1 (phospholipase B1)
- PNLIP (pancreatic lipase)
- PNLIPRP1 (pancreatic lipase related protein 1)
- PNLIPRP2 (pancreatic lipase related protein 2 (gene/pseudogene))
- PNPLA3 (patatin like domain 3, 1-acylglycerol-3-phosphate O-acyltransferase)
- PNPLA4 (patatin like domain 4, phospholipase and triacylglycerol lipase)
- SLC27A1 (solute carrier family 27 member 1)
